# Decreased Circulating Triglyceride Level MP:0002644

Organism: Mus musculus
Source: Enrichr library MGI Mammalian Phenotype Level 4 2024
Set type: genes associated with a phenotype
Resource: http://www.informatics.jax.org/

Genes (222):
Cebpb Insig1 Phyh Lepr Mlxipl Foxa1 Or4m1 Ppp1r3b Pck2 Usp20 Slc27a5 Pon3 Ceacam1 Abcb11 Mc3r Nxph4 Apoe Pik3cb Pank1 Scube3 Klb Bag3 Dgat2 Ttc39b Angptl4
Bbs5 LINC01157 Cyp27a1 Ghr SAA3P D630045J12Rik Slc29a3 Hsd3b7 Ldlr Abcd3 Mysm1 Xbp1 Gstk1 Sik3 Zfp697 Gna11 Ahsg Dgat1 Abca8b Chd7 Sirt7 Fabp4 Tmem68 Sh3tc1 Uox
Ctsa Spp1 Sgms2 Zbtb22 Lmna Fads1 Gc Pax7 Tnip1 Umod Mgll Mpc2 Mstn Inppl1 Lipe Dll1 Grhl3 Apom Ndufs1 Pcdh15 Mtfmt Rnf10 Hsd11b1 C3 Lpin2
Pnpla2 Prdx3 Hnf4a Scp2 Ska2 Ostm1 Ccdc92 Ube2b Slurp1 Dpp9 Ncoa3 Elk4 Pycr2 Ffar1 Ccny C1qtnf1 Wac Btbd16 Wdr45 C2cd4b Angptl3 Mfsd2a Plin2 Lyn CTAGE1
Diaph3 Hpn Wwox Bscl2 Cenpo Pitpna Fam117b Snrk Cyth3 Pdia6 Dym Abhd5 Stard10 Snx12 Gpam Cyp4b1 INS Htr2c Cap2 Txndc5 Pparg Enam Spart Rrbp1 Grin2d
Chrm3 Grin3b Slc51a Snorc Nr2c2 Cat Pycr1 Cnot3 Hells Fam234b Ilrun Dhcr24 Pitx3 Aldoc Ces1g Fgf23 Mark2 Cbl Aqp3 Lpcat3 Osbpl11 Fabp6 Nkx2-3 Csnk2a2 Arhgef4
Kiss1r Dusp1 Mir122 Reep1 Hif1an Gnas Col11a2 Igf2bp2 Inpp5k Cldn12 Cisd2 Cldn23 Farp2 Il17rc Mfsd1 Tial1 Pde1a Acsl5 Acbd5 Dbnl Gatm Adipor2 Tchp Ap4e1 Crispld2
Apof Taco1 Sar1b Acbd3 Fbxo10 Tnks Apob Srebf1 Foxo1 Cd36 Wrnip1 Igfbp3 G6pc2 Cidec Cideb Lif Cidea Ubash3a Clps Ubr1 Dnajc15 Psph Cacna1b Tmem41b Apoa4
Cacna2d3 Rnf7 Tnf Mogat2 Pck1 Scd1 Atp8b1 Aebp1 Asxl1 Ucp1 Hint2 NEPNP Cnpy2 Pygl Ppargc1b Crhr2 Zfp704 Pla2g12b Slain2 Arrdc3 Pgrmc1 Arr3
